# linoleic acid epoxygenase activity (GO:0071614)

Organism: Mus musculus
Source: miEAA, GO Annotations indirect mature

microRNAs (2):
- mmu-miR-370-3p
- mmu-miR-5046
